Organism: Homo sapiens
Source: Harmonizome dataset CTD Gene-Chemical Interactions
Set type: chemical
Association: gene-chemical associations by manual literature curation
Measurement: association by literature curation

Genes (46):
UGT1A1, CAT, TNF, CYP1A2, CYP3A5, HP, RUNX2, VKORC1, CYP3A4, BMP2, F7, NR1I2, BGLAP, CYP2D6, CASP3, F2, CYP1A1, ORM1, CYP2C9, VKORC1L1, GGCX, MGP, GAS6, UGT1A10, PROS1,
F5, ENPP1, ALPL, PROC, ALB, AXL, CYP2C18, CALU, SERPINC1, PDGFB, IL6, PTH, APOE, IL1B, PRSS53, TP53, ABCC6, CYP2C19, CYP4F2, EPHX1, AKT1

Gene list: Warfarin
A hydroxycoumarin that is 4-hydroxycoumarin which is substituted at position 3 by a 1-phenyl-3-oxo-1-butyl group. (Chemical Entities of Biological Interest Ontology, CHEBI_10033)
Link: http://ctdbase.org/detail.go?type=chem&acc=D014859
